GO term: synchronous neurotransmitter secretion
Species: Rattus norvegicus
Database: Gene Ontology annotations
Description: Release of neurotransmitter at the synapse that lasts for just a few milliseconds after action potential invasion.
Identifier: GO:0071911
Parent terms: is a neurotransmitter secretion
Aspect: biological process
Evidence codes: ISO sequence orthology

Genes annotated directly (1):
- Syt1 (synaptotagmin 1): acts upstream of or within, ISO
